Interferon-omega (IFNW1)
Therapeutic Target Database, clinical trial target

Gene: IFNW1
Synonyms: Interferon omega1; Interferon omega-1; Interferon alphaII1; Interferon alpha-II-1
Class: Cytokine: interferon
Function: extracellular space, cytokine activity, cytokine receptor binding, type I interferon receptor binding, adaptive immune response, B cell differentiation, B cell proliferation, cell cycle arrest, cytokine-mediated signaling pathway, humoral immune response.

Drugs by highest clinical status
Phase 2: ITCA-638 (modulator)
